Set: signal transduction in response to DNA damage (GO:0042770)
Species: Caenorhabditis elegans
Database: WormEnrichr library Coexpression Predicted GO Biological Process 2018
Set type: genes predicted for the term from their co-expression with genes already linked to it

Genes (200):
acly-2, alkb-8, ani-2, apc-1, apc-17, aspm-1, atl-1, atm-1, cas-2, catp-6, cdc-48.1, cdk-11.1, chc-1, chkr-2, cin-4, clk-2, cls-2, cogc-1, coh-3, coh-4, cpb-1, cpb-3, csr-1, cua-1, cyp-31A3,
dagl-2, depd-5, dhc-1, disl-2, dna-2, dog-1, drh-3, drp-1, ect-2, efa-6, egg-4, egg-5, egl-45, ego-1, elli-1, elpc-1, eri-1, F25G6.9, F26F2.7, F44E7.4, F52C6.3, fan-1, fbf-1, fbf-2, fln-1,
gap-3, gcn-2, gex-3, gla-3, glh-1, glh-2, glp-1, gly-14, gmps-1, gpa-16, gro-1, hcp-1, hcp-2, hecd-1, him-1, him-17, him-6, hira-1, hmg-12, hrde-1, htp-3, icp-1, ima-2, imb-3, immt-2,
ints-1, ints-2, K12D12.5, kin-18, klp-18, klp-19, klp-7, let-363, let-711, let-99, letm-1, lex-1, lin-5, lpd-3, M04F3.5, mdt-17, mel-28, met-2, mlst-8, mre-11, mrp-4, mrp-7, msh-2, msh-5, msh-6,
mut-14, mut-7, natc-1, nfx-1, nmy-2, nos-1, nos-3, npp-10, npp-14, npp-15, npp-21, npp-3, npp-6, npp-9, ntl-2.2, ocrl-1, orc-1, pad-1, par-3, par-4, parg-1, pgap-1, phka-1, plk-2, pms-2,
pold-1, pole-1, polq-1, ppw-1, prde-1, prg-1, psme-4, puf-8, R05D3.12, R06F6.8, rad-50, rde-1, rga-3, rict-1, rme-2, rod-1, rpn-1, rpn-2, rpn-5, rrf-3, rsa-2, rtel-1, sart-3, scc-1, scc-2,
sdha-2, sep-1, set-9, sinh-1, skih-2, smc-4, smgl-1, smgl-2, snf-6, snpc-1.2, snrp-200, spd-2, spd-5, sqv-6, srgp-1, such-1, T05H10.1, T12C9.7, T16G12.6, tat-3, tbc-9, tbcd-1, thoc-1, tim-1, toe-1,
top-3B, tpp-2, tra-2, trr-1, uba-1, ubr-1, ubr-5, ufd-3, usp28, vha-7, vps-16, vps-18, wago-4, wee-1.3, wrn-1, xpc-1, xpd-1, xpf-1, Y54E10A.11, Y54E10A.6, Y57A10A.31, ZK973.1, znfx-1, zwl-1, zyg-9
